# SMNDC1 K562

Organism: Homo sapiens
Source: ENCODE eCLIP, as collected in the RBP Gene Set Collection v1.0
Content: genes whose RNA carries reproducible eCLIP peaks of the protein in the named cell line

Bound RNAs (971):
ABHD16A, ABHD17A, ABO, ACACA, ACADM, ACADVL, ACAP3, ACTB, ACTG1, ACTG1P20, ACTN4, ADAMTS14, ADAMTSL4, ADARB1, ADCY7, ADD1, AGAP3, AGRN, AHCYL1, AIMP2, AKAP8, AKAP8L, AKT1, AKT2, ALDOA,
ANAPC2, ANK1, ANKRD11, ANKRD23, ANKRD28, ANKRD39, ANKRD52, ANO9, ANP32A, AP1G1, AP2M1, AP3D1, AP4B1, ARAF, ARFGAP1, ARFIP2, ARFRP1, ARHGAP11B, ARHGAP4, ARID1A, ARID3A, ARID4B, ARPC4-TTLL3, ARVCF, ASAH1,
ASH2L, ATF4, ATF7IP2, ATG16L1, ATP13A1, ATP5F1B, ATP5MF, ATP5MF-PTCD1, ATP6V0C, ATP6V0E1, ATP6V1G2-DDX39B, ATXN7, AUP1, AURKB, BACE1-AS, BAHCC1, BAZ2A, BCL2L2-PABPN1, BCOR, BCR, BIRC6, BLTP2, BLVRB, BRD2, BRD4,
BRD9, BSG, BTNL9, BUD23, C12orf57, C19orf25, C19orf48P, C1orf122, C1orf159, C21orf58, CABIN1, CAD, CALCOCO2, CALM3, CALR, CAPN15, CAPZB, CASC3, CBFA2T3, CBS, CCAR1, CCDC102B, CCDC200, CCHCR1, CCNB1IP1,
CCNH, CD46, CD81, CDC45, CDK10, CDK16, CDK5RAP2, CDK9, CDYL, CENPE, CEP295, CEP85, CEP97, CFAP410, CFLAR, CHD3, CHD4, CHD8, CHFR, CHPT1, CHTF18, CIRBP, CISD1, CIZ1, CKAP5,
CLASRP, CLCN7, CLK3, CNOT1, COL18A1, COMT, COPA, COPS6, COX7C, CPNE1, CPNE7, CPSF1, CROCCP2, CSE1L, CSKMT, CSNK1D, CSNK1G2, CTBP1, CTC1, CTNNB1, CWF19L1, CYBA, CYC1, DANCR, DAZAP1,
DCBLD2, DDB1, DDIT3, DDIT4, DDX17, DDX39A, DDX39B, DDX3X, DDX42, DDX5, DEAF1, DENND4B, DENND5A, DGAT1, DGCR8, DGKQ, DHX15, DHX9, DIDO1, DIPK1B, DKC1, DLGAP5, DNAJB1, DNAJC16, DNM1,
DNMT1, DNMT3B, DOT1L, DRC8, DRD4, DTL, DVL1, DYNC1LI2, E4F1, EEF1A1, EEF1B2, EEF1D, EEF2, EGF, EGFL7, EHMT1, EIF1, EIF1AX, EIF3B, EIF4A1, EIF4A2, EIF4G1, ELOF1, ELOVL6, EMC1,
EME1, EML3, ENOSF1, EPB41L4A-AS1, ERAL1, ERCC1, ERF, ERMAP, ESS2, ESYT1, EWSR1, EXD3, EZH2, FADS2, FAM178B, FAM229A, FAM76B, FANCA, FAR1, FASN, FASTK, FASTKD4, FBRSL1, FBXL6, FDPS,
FDXR, FGFR3, FLCN, FLNA, FLNC, FMNL1-DT, FOXK1, FOXK2, FRS2, FUS, GAB3, GABRE, GAK, GANAB, GAS5, GATA2, GATA2-AS1, GATD1-DT, GBA2, GCN1, GGT7, GIPR, GLI4, GLUL, GMPPA,
GMPR, GNA11, GNB2, GNL3, GOLGA2, GOLGA3, GP1BB, GPBP1, GPBP1L1, GPSM1, GPX4, GRINA, GRK2, GRK6, GRM5, GS1-600G8.3, GSE1, GTF2A1, GTPBP4, GUK1, GUSBP1, H2BC11, H3-3B, HCFC1, HDAC10,
HDAC6, HDAC7, HDAC8, HERC1, HERC2, HGS, HIC2, HMBS, HMGB2, HMGN1, HMGN2, HNRNPA1, HNRNPAB, HNRNPC, HNRNPDL, HNRNPH1, HNRNPL, HNRNPU, HSF1, HSF4, HSP90AB1, HSPA8, HSPA9, HSPG2, IARS1,
IGF2BP1, IGF2BP3, IGF2R, IK, ILF3, IMPDH1, INTS1, INTS11, IPO9, IRAK1, IRF3, ISL2, IST1, ISYNA1, ITCH, ITGA2B, ITGA5, JAG2, JTB, KANSL1, KANSL2, KAT5, KAT6A, KCNN4, KDM3B,
KDM4B, KHDC4, KHDRBS1, KHSRP, KIAA0319L, KIF2C, KIFC1, KIFC3, KLHL17, KMT2C, KMT2D, KPNA4, LAMA5, LAMP1, LARP1, LAS1L, LENG8, LINC00910, LINC01089, LINC01203, LINC02754, LINC02934, LINC03022, LMAN2, LONP1,
LPAR2, LPCAT4, LRP8, LSM14B, LSS, LUC7L, LZTR1, LZTS2, MAD1L1, MADD, MAEA, MAFG, MAN2A2, MAN2C1, MAP4, MAPK12, MAPK8, MAPK8IP3, MAST2, MAT2A, MATR3, MBD4, MBD6, MBOAT7, MED15,
MED15P9, MED23, MED24, MEGF6, MEIOB, METTL26, METTL9, MFSD2B, MGAT4B, MIB2, MICALL2, MIDN, MIR17HG, MIR3064, MIR3618, MIR3651, MIR3667HG, MIR4449, MIR636, MIR6859-4, MIR7111, MKNK2, MLLT1, MLXIP, MNMIP1,
MOGS, MRPL12, MRPL55, MRPS25, MSH5, MSH5-SAPCD1, MTA1, MTG1, MTHFR, MXD4, MYL6, NABP1, NACA, NADK, NBEAL2, NCAPD2, NCAPG, NCAPG2, NCLN, NELFCD, NEU1, NFATC2IP, NFIC, NFKBIA, NFRKB,
NHLRC3, NKTR, NME4, NOC2L, NOL4L, NOP53, NOP56, NOP58, NSD2, NSUN2, NSUN5, NSUN5P1, NSUN5P2, NT5DC3, NUBP2, NUCLEOLIN, NUP210, OAZ1, OGFR, OPLAH, OSBPL9, OSGEP, P4HB, PABPC4, PABPN1,
PANK4, PARP2, PAXIP1-DT, PCGF3, PDHA1, PFKFB4, PFKL, PFKP, PHB2, PHRF1, PIAS3, PIEZO1, PILRB, PIM1, PIP5K1C, PKD1, PKD1P6, PKD1P6-NPIPP1, PLCB3, PLCG1, PLEC, PLK1, PLXNA1, PLXNA3, PNPLA2,
POLD2, POLDIP3, POLE, POLG, POLR2A, POLR3E, POLRMT, PPAN, PPAN-P2RY11, PPIH, PPIL2, PPOX, PPP1R8, PPP2CB, PPP4R1, PPP6R2, PPTC7, PRKAA1, PRKACB-DT, PRKDC, PRMT1, PRMT7, PRPF18, PRPF3, PRPF38B,
PRPF39, PRPF8, PRRC2B, PRRC2C, PRSS21, PSMD12, PSMD6, PSME4, PSRC1, PTBP1, PTCD1, PTCD3, PTGES2, PTMA, PTP4A3, PTPN1, PTPN23, PTPRT, PTTG1IP, PUF60, PUM1, PUM2, PVRIG2P, PYCR2, QSOX1,
QSOX2, RAB12, RAB1B, RAB7A, RABGGTB, RABL6, RAD23A, RANBP1, RBCK1, RBM14, RBM14-RBM4, RBM3, RBM38, RBM5, RBMX, RC3H2, REEP4, RER1, RERE, REXO5, RFC1, RGL2, RHAG, RHOF, RING1,
RNF126, RNF149, RNF24, RNF44, RNPS1, RNU2-2, RNU2-27P, RNU2-29P, RNU2-37P, RNU2-4P, RNU2-59P, RNU2-68P, RNU4-1, RNU6-1005P, RNU6-1141P, RNU6-1265P, RNU6-16P, RNU6-20P, RNU6-256P, RNU6-25P, RNU6-26P, RNU6-271P, RNU6-31P, RNU6-32P, RNU6-35P,
RNU6-36P, RNU6-370P, RNU6-378P, RNU6-39P, RNU6-45P, RNU6-463P, RNU6-468P, RNU6-46P, RNU6-48P, RNU6-4P, RNU6-637P, RNU6-729P, RNU6-9, RNU6-988P, RNU6-999P, RNU6ATAC28P, RNU7-1, RPL10, RPL10A, RPL12, RPL13, RPL13A, RPL14, RPL15, RPL17,
RPL17-C18orf32, RPL18, RPL21, RPL22, RPL23, RPL23A, RPL3, RPL32, RPL37, RPL39, RPL4, RPL7A, RPL8, RPLP1, RPLP2, RPS11, RPS12, RPS13, RPS15A, RPS20, RPS24, RPS5, RPS6KB2, RPS8, RPSA,
RSRP1, RTEL1, RTEL1-TNFRSF6B, RUVBL1, RXRA, SAP130, SBNO2, SCARNA10, SCARNA12, SCARNA13, SCARNA14, SCARNA15, SCARNA16, SCARNA17, SCARNA2, SCARNA21, SCARNA21B, SCARNA22, SCARNA5, SCARNA6, SCARNA7, SCARNA9, SCART1, SCRIB, SDF4,
SEC14L1, SEC24C, SEC31A, SEMA4C, SENP3-EIF4A1, SEPTIN5, SETD5, SF1, SF3A3, SF3B1, SF3B3, SFI1, SFPQ, SFSWAP, SGSM3, SH3BGRL3, SH3BP5L, SHCBP1, SHMT2, SINHCAF, SIVA1, SKI, SLC19A1, SLC25A1, SLC25A10,
SLC25A37, SLC25A39, SLC29A2, SLC30A10, SLC38A10, SLC3A2, SLC43A3, SLC5A6, SLC6A8, SLC7A5, SLX9, SMARCA4, SMARCC1, SNHG1, SNHG10, SNHG12, SNHG15, SNHG16, SNHG17, SNHG19, SNHG20, SNHG21, SNHG22, SNHG25, SNHG26,
SNHG29, SNHG30, SNHG32, SNHG33, SNHG4, SNHG5, SNHG8, SNHG9, SNORA11F, SNORA12, SNORA13, SNORA20, SNORA21, SNORA21B, SNORA24, SNORA26, SNORA2B, SNORA2C, SNORA31, SNORA33, SNORA41, SNORA46, SNORA50C, SNORA52, SNORA55,
SNORA56, SNORA57, SNORA58B, SNORA6, SNORA62, SNORA63, SNORA63D, SNORA69, SNORA71C, SNORA74A, SNORA74B, SNORA74D, SNORA78, SNORA79, SNORA79B, SNORA7A, SNORA8, SNORA80D, SNORA80E, SNORA84, SNORD10, SNORD101, SNORD105, SNORD105B, SNORD11,
SNORD111, SNORD111B, SNORD117, SNORD118, SNORD11B, SNORD121A, SNORD121B, SNORD124, SNORD127, SNORD13, SNORD138, SNORD14A, SNORD14B, SNORD14C, SNORD14D, SNORD14E, SNORD16, SNORD19B, SNORD19C, SNORD1A, SNORD1B, SNORD1C, SNORD2, SNORD20, SNORD23,
SNORD24, SNORD28, SNORD34, SNORD35A, SNORD35B, SNORD36A, SNORD36B, SNORD36C, SNORD37, SNORD41, SNORD42A, SNORD42B, SNORD43, SNORD45A, SNORD45B, SNORD45C, SNORD46, SNORD48, SNORD49B, SNORD4A, SNORD4B, SNORD53, SNORD53B, SNORD54, SNORD56,
SNORD57, SNORD58B, SNORD59A, SNORD60, SNORD61, SNORD62A, SNORD62B, SNORD63, SNORD65B, SNORD66, SNORD67, SNORD68, SNORD7, SNORD70, SNORD70B, SNORD71, SNORD72, SNORD8, SNORD82, SNORD83A, SNORD83B, SNORD84, SNORD86, SNORD88A, SNORD88C,
SNORD89, SNORD9, SNORD90, SNORD91A, SNORD91B, SNORD92, SNORD93, SNORD94, SNORD98, SNORD99, SNRNP70, SNRPA1, SOD1, SOX2-OT, SPPL2B, SPRY4, SPTA1, SPTLC2, SRCAP, SREBF1, SRP54, SRP68, SRRM2, SRRT, SRSF11,
SRSF2, SRSF6, SSBP4, STAG3L5P-PVRIG2P-PILRB, STAT5A, STIL, STRIP2, STXBP3, SUPT5H, SUZ12P1, TACC3, TAF1C, TAF1D, TAF4, TAF6L, TAFA2, TAFAZZIN, TANGO2, TBCD, TCF25, TCF3, TCFL5, TCIRG1, TCP1, TELO2,
TERC, TEX22, THAP9-AS1, THOP1, THUMPD3-AS1, TIMELESS, TIMM13, TIMM44, TIPIN, TLN1, TMC6, TMEM107, TMEM222, TMEM276-ZFTRAF1, TMEM39A, TMEM63A, TMEM74B, TMEM9, TNPO2, TNPO3, TNRC6A, TNS1, TONSL, TOP3B, TP53,
TPD52L2, TPI1, TPST2, TPT1, TPX2, TRABD, TRAF4, TRAPPC14, TRIM11, TRMT11, TRMT2A, TRRAP, TSC2, TSR1, TTC3, TTLL3, TUBB4B, TXNIP, TXNRD2, TYMS, U2, U2SURP, UBALD1, UBAP2, UBAP2L,
UBE2I, UBE3C, UBP1, UBR4, UCK2, ULK1, UNC13D, UNC45A, UNKL, UROD, USP14, USP19, USP21, USP34, UVSSA, VEGFA, VPS13D, VPS26C, VPS29, WASH2P, WASH4P, WASH7P, WDR37, WDR43, WDR5,
WDR6, WDR74, WSB1, XAB2, XPO7, YWHAZ, ZBTB40, ZC3H3, ZDHHC8, ZFPM1, ZFTRAF1, ZFYVE28, ZKSCAN8, ZNF276, ZNF397, ZNF598, ZNF692, ZNF7, ZNF800, ZWINT, ZYX
